# transcription elongation by RNA polymerase II (GO:0006368)

Organism: Mus musculus
Source: miEAA, GO Annotations indirect mature

microRNAs (29):
mmu-let-7b-5p, mmu-miR-1187, mmu-miR-1192, mmu-miR-1198-5p, mmu-miR-17-5p, mmu-miR-1936, mmu-miR-26a-5p, mmu-miR-297a-5p, mmu-miR-297b-5p, mmu-miR-297c-5p, mmu-miR-3084-3p, mmu-miR-329-3p, mmu-miR-345-5p, mmu-miR-362-3p, mmu-miR-362-5p, mmu-miR-425-5p, mmu-miR-466a-5p, mmu-miR-466e-5p, mmu-miR-466f-3p, mmu-miR-466i-3p, mmu-miR-466p-5p, mmu-miR-467f, mmu-miR-495-3p, mmu-miR-511-3p, mmu-miR-5110,
mmu-miR-669h-3p, mmu-miR-669k-3p, mmu-miR-675-3p, mmu-miR-9-5p
